GO Biological Process Annotations 2015
Organism: Homo sapiens
Source: Harmonizome

regulation of protein autoubiquitination: LRRK2, MTA1, SASH1
  Any process that modulates the frequency, rate or extent of protein autoubiquitination. (Gene Ontology, GO_1902498)
s-adenosylhomocysteine catabolic process: AHCY
  The chemical reactions and pathways resulting in the breakdown of S-adenosylhomocysteine, forming homocysteine and then methionine. (Gene Ontology, GO_0019510)
acrosome matrix dispersal: ACR
  The proteolytic digestion of components in the acrosomal matrix that allows for their release into the egg. The dispersal of the components allows for the inner acrosomal membrane to interact with the egg. (Gene Ontology, GO_0002077)
acylglycerol transport: APOH, CETP, VAMP7
  The directed movement of an acylglycerol into, out of or within a cell, or between cells, by means of some agent such as a transporter or pore. An acylglycerol is any mono-, di- or triester of glycerol with (one or more) fatty acids. (Gene Ontology, GO_0034196)
gephyrin clustering: NLGN2, NRXN1, NRXN2
  The clustering process in which gephyrin molecules are localized to distinct domains in the cell membrane. Gephyrin is a component of the postsynaptic protein network of inhibitory synapses. (Gene Ontology, GO_0097116)
n-terminal peptidyl-alanine methylation: NTMT1
  The methylation of the N-terminal alanine of proteins. (Gene Ontology, GO_0018011)
l-proline biosynthetic process: ALDH18A1, OAT, PYCR1, PYCR2, PYCR3
  The chemical reactions and pathways resulting in the formation of L-proline, an L-enantiomer of a chiral, cyclic, nonessential alpha-amino acid found in peptide linkage in proteins. (Gene Ontology, GO_0055129)
l-lysine catabolic process to acetyl-coa: AADAT, AASS, DLST, PIPOX
  The chemical reactions and pathways resulting in the breakdown of L-lysine into other compounds, including acetyl-CoA. (Gene Ontology, GO_0019474)
cytotoxic t cell degranulation: RAB27A, STX11
  The regulated exocytosis of secretory granules containing preformed mediators such as perforin and granzymes by a cytotoxic T cell. (Gene Ontology, GO_0043316)
regulation of protein homotetramerization: PEX14, PEX5
  Any process that modulates the frequency, rate or extent of protein homotetramerization. (Gene Ontology, GO_1901093)
regulation of plasma cell differentiation: XBP1
  Any process that modulates the frequency, rate or extent of plasma cell differentiation. (Gene Ontology, GO_1900098)
xanthine biosynthetic process: ADA
  The chemical reactions and pathways resulting in the formation of xanthine, 2,6-dihydroxypurine, a purine formed in the metabolic breakdown of guanine but not present in nucleic acids. (Gene Ontology, GO_0046111)
establishment of lymphocyte polarity: CCL19, CCL21, CCR7, DOCK2, MYH9, SNX27
  The directed orientation of lymphocyte signaling molecules and associated membrane rafts towards a chemokine gradient or a contact point with an appropriate activating cell. (Gene Ontology, GO_0001767)
histamine uptake: SLC22A3
  The directed movement of histamine into a cell, typically presynaptic neurons or glial cells. Histamine is a physiologically active amine, found in plant and animal tissue and released from mast cells as part of an allergic reaction in humans. (Gene Ontology, GO_0051615)
negative regulation of endothelial cell differentiation: ACVRL1, NOTCH4, S1PR3, XDH
  Any process that stops, prevents, or reduces the frequency, rate or extent of endothelial cell differentiation. (Gene Ontology, GO_0045602)
peptidyl-lysine n6-acetylation: NAT8, NAT8B
  The acetylation of the peptidyl-lysine of proteins to form the derivative peptidyl-N6-acetyl-L-lysine. (Gene Ontology, GO_0018003)
polyprenol catabolic process: SRD5A3
  The chemical reactions and pathways resulting in the breakdown of polyprenols, prenols with more than 4 isoprenoid residues, which may be all-trans, or a mixture of cis and trans. (Gene Ontology, GO_0016095)
pyrimidine nucleoside transport: SLC28A3, SLC29A1
  The directed movement of a pyrimidine nucleoside, a pyrimidine base covalently bonded to a ribose or deoxyribose sugar, into, out of or within a cell, or between cells, by means of some agent such as a transporter or pore. (Gene Ontology, GO_0015864)
mast cell migration: CCL11, CHGA, KIT, PIK3CD, RAC1
  The movement of a mast cell within or between different tissues and organs of the body. (Gene Ontology, GO_0097531)
myoblast proliferation: GPX1, HGF, IGF1, MET
  The multiplication or reproduction of myoblasts, resulting in the expansion of a myoblast cell population. A myoblast is a mononucleate cell type that, by fusion with other myoblasts, gives rise to the myotubes that eventually develop into skeletal muscle fibers. (Gene Ontology, GO_0051450)
nadh oxidation: ALDOB, GPD1, PCK2
  A metabolic process that results in the oxidation of reduced nicotinamide adenine dinucleotide, NADH, to the oxidized form, NAD. (Gene Ontology, GO_0006116)
ureter morphogenesis: PAX2, SOX8, SOX9
  The process in which the anatomical structures of the ureter are generated and organized. The ureter is a muscular tube that transports urine from the kidney to the urinary bladder. (Gene Ontology, GO_0072197)
metanephric renal vesicle morphogenesis: LHX1
  The process in which the anatomical structures of the metanephric renal vesicle are generated and organized. The renal vesicle is the primordial structure of the metanephric nephron epithelium, and is formed by the condensation of mesenchymal cells. (Gene Ontology, GO_0072283)
indole-containing compound biosynthetic process: AANAT, ASMT, DDC, TPH1, TPH2
  The chemical reactions and pathways resulting in the formation of compounds that contain an indole (2,3-benzopyrrole) skeleton. (Gene Ontology, GO_0042435)
geranylgeranyl diphosphate biosynthetic process: GGPS1
  The chemical reactions and pathways resulting in the formation of geranylgeranyl diphosphate. (Gene Ontology, GO_0033386)
deoxyribonucleoside catabolic process: ADA, DERA, DPYD
  The chemical reactions and pathways resulting in the breakdown of any one of a family of organic molecules consisting of a purine or pyrimidine base covalently bonded to a sugar deoxyribose (a deoxyribonucleoside). (Gene Ontology, GO_0046121)
protein farnesylation: AIPL1, CHURC1-FNTB, FNTA
  The covalent attachment of a farnesyl group to a protein. (Gene Ontology, GO_0018343)
prolactin secretion: ANXA1, TACR2, UBE2Q1, VIP
  The regulated release of prolactin, a peptide hormone that stimulates lactation, from secretory granules in the anterior pituitary. (Gene Ontology, GO_0070459)
inosine biosynthetic process: ADA, MAPDA, ADA2
  The chemical reactions and pathways resulting in the formation of inosine, hypoxanthine riboside, a nucleoside found free but not in combination in nucleic acids except in the anticodons of some tRNAs. (Gene Ontology, GO_0046103)
receptor biosynthetic process: ACE2, ACHE, IL10, PPARG, TNF
  The chemical reactions and pathways resulting in the formation of a receptor molecule, a macromolecule that undergoes combination with a hormone, neurotransmitter, drug or intracellular messenger to initiate a change in cell function. (Gene Ontology, GO_0032800)
